fragile X-associated tremor/ataxia syndrome
Rattus norvegicus, Alliance of Genome Resources disease annotations

A X-linked hereditary ataxia that is characterized by adult-onset progressive intention tremor and gait ataxia, has material basis in expanded trinucleotide repeat of the FMR1 gene that results in a toxic gain of function of FMR1 RNA.

Identifier: DOID:0050879
Synonyms: Fragile X Tremor Ataxia Syndrome; FXTAS; FXTAS syndrome
Parent terms: is a X-linked hereditary ataxia; is a fragile X syndrome; is a Tremor
Evidence codes: IEA electronic annotation

Associated genes (1):
- Fmr1 (fragile X messenger ribonucleoprotein 1): implicated via orthology, IEA based on FMR1 (Hsa), Fmr1 (Mmu)
